Set: TG(18:3(9Z,12Z,15Z)/22:2(13Z,16Z)/18:4(6Z,9Z,12Z,15Z))
Species: Homo sapiens
Database: Harmonizome dataset HMDB Metabolites of Enzymes
Link: http://www.hmdb.ca/metabolites/HMDB55289
Set type: metabolite
Association: protein-metabolite associations by manual literature curation
Measurement: association by literature curation

Genes (34):
APOA1, APOA4, APOA5, APOB, APOC3, APOE, CD36, CEL, CES1, CETP, CPT1A, CPT1B, CPT2, DGAT1, DGAT2, LIPA, LIPC, LIPE, LIPF, LIPG, LPL, MGLL, MOGAT1, MOGAT2, MOGAT3,
MTTP, P4HB, PLB1, PNLIP, PNLIPRP1, PNLIPRP2, PNPLA3, PNPLA4, SLC27A1
